Organism: Danio rerio
Source: Gene Ontology annotations
Aspect: biological process
Further genes annotated only to more specific terms: 11772
Evidence codes: ND no data

Genes annotated directly: involved in, ND (562):
a2m3a abcf2b abhd10b abhd14b abhd18 abhd6b abi3a abi3bpb actmap afap1l1a afap1l1b and4 ankef1b ankrd12 ankrd13b ankrd16 ankrd29 ankrd31 ankrd45 ankrd50 ankrd52a ankrd54 anks4b apoltp arglu1a
arglu1b arl6ip6 asgr1a atxn7l2a atxn7l2b baz1a baz2a bcl7a bcl7ba bcl7bb bicd2a borcs7 brox bsdc1 btf3l4 c1qtnf4 c2cd2l cabcoco1 camlg card19 cavin2b cbln1 cbln10 cbln9 ccdc102a
ccdc106b ccdc120b ccdc146 ccdc149a ccdc149b ccdc170 ccdc187 ccdc24 ccdc34 ccdc43 ccdc51 ccdc62 ccdc77 ccdc85a ccdc85al ccdc87 ccdc9 cdpf1 cdr2l cenatac cenpm cep112 cep170ab cep44 cep97
cfap20dc cfap300 cfap36 cfap58 cfap96 cfhl1 chchd7 chtopa chtopb cimap1b cimip2b cinp clasrp clec19a cmc1 cmtm7 cnfn commd4 coxfa4l3 crispld1b crp5 crp7 crybg1a cstpp1 cuedc1a
dennd2db dexi dgcr2 dipk1aa dipk1c dok4 dpcd drc12 drc3 dxo eea1 eeig1b eeig2a elna elnb entrep1 entrep2 erich3 fam107b fam110b fam114a1 fam131aa fam131ab fam131c fam133b
fam149b1 fam151b fam167ab fam168b fam177a1b fam184aa fam193a fam199x fam219aa fam222aa fam78ab fbxo16 fhad1 fhip2a fhip2b filip1l fndc3ba frmd7 frs2b fsip1 ftr65 ftr81 gcnt4b.2 ggnbp2 ghdc
gid4 gigyf1a gigyf2 gipc3 glipr1b glmnb glod5 golim4b gpank1 gpatch11 gpatch4 gsg1l gtf3ab gtf3c4 gulp1b hapstr1a hdip1 heatr6 hspbap1 ier5l iffo1b im:6906574 im:7136398 im:7138535 im:7139070
im:7140050 im:7140096 im:7141374 im:7147916 im:7152121 im:7152348 im:7152855 im:7153199 im:7157749 im:7160088 im:7160358 inka1b insyn1 ints15 ipcef1 iqck itfg1 itih3b.2 jpt2 kaznb kiaa0232 kiaa0930 klhdc2 klhdc3 kntc1
krcp krt1-19e krt15 krt92 krt98 krt99 larp4b leng8 lgals1l1 lgalsla lhfpl2b limd1b lmcd1 lrch3 lrp2bp lrp3 lrrc20 lrrc30a lrrc3b lrrc42 lrrc57 lrrcc1 lsm12a lsm12b lsm14b
ltap1 luzp1 lxn lyrm5b lyrm7 lyrm9 lyset lztr1 manea mansc1 marchf11 marchf7 mbd5 mcama mcoln3b mdfi mettl26 mfsd11 mfsd6l mims1b mims2 mitd1 mix23 mnmip1 mob2a
mob2b morn2 morn5 mospd2 mpp2a mpp2b mpzl3 mrpl49 mrps26 mrps28 ms4a17a.2 muc5.3 muc5.7 myg1 mzt2b nagk nemf nipsnap3a nkapd1 nol12 nol4lb nptx1l nptxra nptxrb nucb1
nudcd1 nufip2 nup210 nxph1 ociad1 odf2b odf3l2a ogfr1 ogfr2 olfm2b pabir2 pals2a paqr3b parp12b pcnx4 phtf1 phtf2 phyhiplb pkdc plekhs1.1 pnhd pno1 ponzr2 ponzr3 ponzr4
ppp1r21 prr12a prr15la prr15lb prr18 psme3ip1 ptmaa rab11fip5b rabepk rabgef1 rbm20 rbm33a rbm46 rcn1 retreg2 ribc2 ripor3 rlig1 ro60 rpap3 rsph1 rsph10b rsrc2 rsrp1 rtbdn
rtn2a rundc3b rusf1 s100pbp sack1gb samsn1b saxo3 scaf4b secisbp2l serbp1a sh2d4a sh3bgrl2 sh3d19 shisa3 shisal1a si:ch211-11n16.2 si:ch211-139n6.3 si:ch211-147a11.3 si:ch211-151m7.3 si:ch211-157b11.12 si:ch211-159e12.5 si:ch211-212k18.8 si:ch211-226h8.14 si:ch211-244b2.4 si:ch211-250c4.3
si:ch211-250g4.3 si:ch211-251f6.7 si:ch211-266c8.2 si:ch211-51e12.7 si:ch73-138n13.1 si:ch73-204p21.2 si:ch73-43g23.1 si:ch73-71c20.5 si:ch73-7i4.2 si:dkey-127k13.1 si:dkey-16j16.4 si:dkey-197c15.6 si:dkey-241l7.4 si:dkey-251i10.2 si:dkey-90l23.2 si:dkeyp-118a3.2 siae sike1 skida1 slc35f3a slc35g2a slx4ip smim12 smim14 smim15
smim19 smim8 soul3 sowahcb spaca9 spg21 srrm2 sspn ssuh2.3 ssuh2.4 st7 st7l stoml3b stpg2 sumf1 surf4 susd2 susd6 syngr2b szrd1 tasor2 tdrkh thap3 them4 thyn1
timcc tlcd5b tma16 tmbim1a tmbim4 tmbim6 tmc6b tmco4 tmem106ba tmem106c tmem110l tmem147 tmem151ba tmem161b tmem177 tmem178bb tmem179aa tmem179ba tmem182a tmem185a tmem186 tmem19 tmem192 tmem205 tmem218
tmem222a tmem229b tmem243a tmem248 tmem254 tmem263 tmem267 tmem268 tmem35a tmem39b tmem41ab tmem42a tmem43 tmem45b tmem51a tmem53 tmem54a tmem63bb tmem69 tmem9 tmf1 tpd52l2a traf3ip2a trappc12 trappc13
tril trmo tsc22d3 ttc1 ttc14 ttc22 ttc27 ttc33 ttc38 ttc5 txlnbb ubac2 ubald2 ubash3bb ubxn7 vps9d1 vstm4a wdr27 wdr38 wdr54 xxylt1 yipf4 yipf6 ypel1 zc2hc1a
zc3hc1 zgc:101716 zgc:103625 zgc:110410 zgc:111868 zgc:112052 zgc:112163 zgc:112255 zgc:112408 zgc:112416 zgc:113364 zgc:113426 zgc:122993 zgc:123010 zgc:123060 zgc:123321 zgc:136864 zgc:136930 zgc:152652 zgc:152774 zgc:152863 zgc:152936 zgc:153142 zgc:153157 zgc:153499
zgc:153675 zgc:153921 zgc:158258 zgc:158345 zgc:158403 zgc:158417 zgc:162060 zgc:162611 zgc:162944 zgc:165409 zgc:171474 zgc:171604 zgc:171750 zgc:171781 zgc:171977 zgc:172091 zgc:172143 zgc:172182 zgc:173713 zgc:173721 zgc:173770 zgc:173837 zgc:174288 zgc:174564 zgc:174623
zgc:174702 zgc:174719 zgc:174928 zgc:174931 zgc:174935 zgc:174945 zgc:175136 zgc:193742 zgc:193807 zgc:193812 zgc:194007 zgc:194443 zgc:194839 zgc:194930 zgc:55781 zgc:56106 zgc:56556 zgc:63882 zgc:65873 zgc:66433 zgc:66447 zgc:66479 zgc:77056 zgc:77058 zgc:77197
zgc:77739 zgc:77929 zgc:91910 zgc:92140 zgc:92380 zgc:92827 znf1032 znf628 znf800a zng1a zp2.1 zpax1

GO term: biological_process
A biological process is the execution of a genetically-encoded biological module or program. It consists of all the steps required to achieve the specific biological objective of the module. A biological process is accomplished by a particular set of molecular functions carried out by specific gene products (or macromolecular complexes), often in a highly regulated manner and in a particular temporal sequence.
Identifier: GO:0008150
Synonyms: biological process; physiological process
Child terms with annotated genes: immune system process (565); cellular process (9701); viral process (8); reproductive process (233); multicellular organismal process (3538); developmental process (3671); growth (207); locomotion (134); homeostatic process (487); pigmentation (92); biological process involved in interspecies interaction between organisms (309); rhythmic process (42); response to stimulus (3676); localization (2218); biological process involved in intraspecies interaction between organisms (21); biological regulation (6448); detoxification (57)
